Organism: Mus musculus
Source: Rat Genome Database disease ontology annotations
Evidence codes: IAGP association of genotype and phenotype; IEP expression pattern; ISO sequence orthology

Genes annotated directly (11):
- Abcb4 (ATP-binding cassette, sub-family B member 4): IAGP from MouseDO
- Cftr (CF transmembrane conductance regulator): susceptibility, ISO PMID:12783301
- Dnase1 (deoxyribonuclease I): ISO PMID:28263100
- Gnrhr (gonadotropin releasing hormone receptor): ISO PMID:28502477
- H2-Ab1 (histocompatibility 2, class II antigen A, beta 1): disease progression, ISO PMID:30487703
- Krt18 (keratin 18): severity, ISO PMID:26195313
- Mir155 (microRNA 155): ISO PMID:30653586
- Mir200b (microRNA 200b): ISO PMID:28634212 | treatment, IEP PMID:28634212
- Tnf (tumor necrosis factor): ISO PMID:9047083
- Vdr (vitamin D (1,25-dihydroxyvitamin D3) receptor): ISO PMID:28146070
- Vegfa (vascular endothelial growth factor A): ISO PMID:26615570

Disease: primary sclerosing cholangitis
A sclerosing cholangitis characterized by fibroobliterative inflammation of the biliary tract, leading to cirrhosis and portal hypertension.
Identifier: DOID:0060643
Synonyms: primary sclerosing cholangitides; PSC
Parent terms: is a sclerosing cholangitis
